Organism: Homo sapiens
Source: Harmonizome dataset COMPARTMENTS Text-mining Protein Localization Evidence Scores
Set type: cellular component
Association: protein-cellular component associations from automated text-mining of biomedical literature
Measurement: association by text-mining

Genes (1638):
RHO, NOTCH1, TPM3, DNAH8, ERBB2, ERVW-1, CFTR, ABCB1, PTPN11, PTPRD, EGFR, ADAM17, PTPN12, ST14, CD4, RBM10, TSPAN16, CHRNA4, LHFPL5, PSEN1, KCNQ1, CASP3, FURIN, TSPAN1, TSHR,
TYROBP, CD44, ADCY2, SRC, MICA, TNF, KCNE1, BAX, CA12, SDC1, MUC1, CD81, FGFR3, TNFSF13B, MUC4, PTPN3, TMPRSS4, ERN1, INS, ADAM10, NCSTN, LCK, CD9, INSR, ATP4A,
SDC4, ATP12A, FN1, APH1A, SMO, TMPRSS6, CA9, BST2, HLA-B, BACE1, TMPRSS2, RET, ERBB4, EIF3A, HPN, TARP, EPOR, ERBB3, PTCH1, OCLN, LHCGR, GHR, MGAM, CA14, CD82,
TGFB1, PSENEN, HM13, CD53, CDH1, LAT, CD247, SCTR, APP, FSHR, GYPA, BSG, CASP8, COL17A1, CA5A, BCL2L1, AKT1, PTS, FASLG, KL, ADRB2, MET, CD79B, HAMP, TNFRSF1A,
TMC1, CA5B, SPINT1, CA6, PDPN, SIRPA, KCNJ2, FGFR1, ABCC1, CASP9, FGFR2, PLN, CA8, CXCL16, ANXA5, AQP1, LAT2, CD79A, CCR5, CA7, CA2, CD63, DAG1, TMEFF2, CD55,
FGF1, TMPRSS3, FXYD1, TNFRSF1B, CALM1, CALM2, CALM3, TFRC, SYK, ABCC8, TJP1, HTR3A, TNFRSF13C, NOTCH4, NRP1, FYN, ANK1, IL2RA, CD151, NGFR, CA13, CD37, SCN4A, IFITM1, JAK2,
HBEGF, GRB2, ADAM12, KLRC3, SLC2A1, HGFAC, CD47, CORIN, SDC2, GUCY2C, RAMP1, GNRHR, CD40, KIT, LDLR, PRNP, ATP11A, HLA-A, ADGRE5, ANO6, ALPP, ATF6, CDCP1, SLC4A1, KCNE2,
ABCG2, NRG1, PRF1, KCNA2, DLK1, ADCY10, LYN, ALPG, ALPL, MC4R, CRIM1, SCN8A, SCN3A, IL2, GYPE, CANX, CA3, P2RX2, SLC6A4, PAG1, NPPA, NPR1, ALB, F3, CALCRL,
EFNB1, NGF, TP53, SELL, CSF1R, SEMA4D, CA4, TRAC, IL3, GYPC, CAMLG, ADAM9, PRLR, IFITM3, GET3, FGFR4, KLRK1, CD38, KCNJ11, SCN5A, TLR4, KCNE3, PTPRA, CXCR6, PSEN2,
GJA1, CEACAM1, JUP, KCNMA1, CLEC2B, ASIC1, CA1, TNFSF10, FCGR1A, PTPRZ1, FCER1G, ATP7A, IGF1R, CD46, ITGB3, FXYD3, SDC3, OPRM1, CD3G, BCR, TYRO3, CMTM5, P2RX4, FCGR2B, NOTCH3,
GNA11, HGF, RYR1, SEMA6A, KCNH2, CDH2, CD19, EIF2AK3, GNA15, TMC2, KITLG, MPL, LRIG1, EFNB2, SEBOX, MMP14, CD40LG, IGF1, EPB41, MUC16, CLDN1, CLPTM1L, CD3D, CHRNB2, DSCAM,
CD69, LRRTM2, PKD1, CLDN7, PLXNB1, FGF23, IFITM5, IFNAR2, PTPRF, CDSN, NOTCH2, ANO2, PMP22, STX1A, SLC11A1, SLC11A2, PTH, KLRA1P, CLEC10A, SEC61A1, LAPTM4B, TGFBR2, CD34, BACE2, FXYD4,
ITGB2, JUN, DPP4, FLT1, JAG1, DECR1, TSPAN8, NPR3, VEGFA, ABCB4, RAMP2, DSG1, TRHR, MSN, PARP1, NOTCH2NLA, ABCC3, FZD1, SLC26A2, TNFRSF13B, OCSTAMP, NRP2, GSTA1, CLEC3A, SLC37A1,
LRP6, FOLH1, KCNC1, GSTA4, COL13A1, CXCL9, ITGB4, CR1, LPAR3, ATRN, ITGB7, SLC6A1, DMD, GSTA3, TGFBR1, CSF2, CD58, ANO1, GSTA2, PTPRB, KLB, SLC3A2, PLAU, BNIP3, WFS1,
EZR, KCNJ3, ROS1, RDX, LRRTM3, SHH, ADGRE2, ITGB6, TF, ITGB8, KLRC1, CALCR, VCL, NCAM1, KREMEN1, DPP6, RBPJ, CLDN4, CD276, CSK, KNG1, ITGA2B, STEAP1, IL6R, CX3CL1,
SLC26A5, SLC3A1, TMPRSS11E, JAK1, GP2, ABCC6, ICAM1, FST, ADRA1B, DSG3, STT3A, PTPRS, ACKR1, PTPRN, EMB, PTPRJ, AIFM1, KDR, FLRT3, SORL1, GPER1, CD72, GRIA1, TXN, CTNNB1,
CTLA4, SLC24A1, DLL1, CXADR, CAV1, PCDH11Y, RYK, B2M, ROBO1, TACR2, BCL2, PLCG1, MC1R, PLXNA2, MC2R, HRAS, AVPR2, SCARB1, PIGR, CHRNA2, CREB3L3, PCDH11X, RHAG, FZD2, KCNE5,
VWF, ANO3, GJB2, TLR2, CX3CR1, TEK, P2RX1, NPTN, IFNAR1, GJC1, HLA-C, PYCARD, FLT3, FCGR3A, SLC26A6, TMPRSS15, CLDN5, LRP5, RHD, ANPEP, CNR1, ZNRF3, RAMP3, IGHV3-30, PTPN1,
FCGR2A, SLC16A2, RHCE, MMP2, EPCAM, PRSS8, CD59, MUC13, F11R, POPDC1, PAM, CSN1S1, CD27, M6PR, SEMA4C, ADAM8, TENM1, ACE, PIGA, SLC29A1, IL6, GDPD5, CSF3R, HJV, CD36,
CEMIP2, AVP, CXCL12, SCARB2, TM4SF5, NPPC, AXL, LAMP1, TMX1, CXCR4, GDNF, STIM1, CLN3, PTPRM, CALCA, LINGO1, CD300LF, PTPRCAP, NHERF1, AGER, SLC4A3, GP9, SLC8A1, SLC19A1, CCKBR,
NPHS1, POMC, LRRN1, CSF2RA, MGAT5, CHRM3, KIR2DS4, GCG, GPNMB, LRRTM1, CLN8, CD5, TNFSF13, GJB1, LMAN1, STAT3, THPO, CD33, TMEFF1, PDGFRB, IGF2R, CLEC5A, GNRH1, CSF1, UPK1B,
TRPV1, BEST1, GRM1, SORT1, MRAP, SFTPC, XBP1, TMPRSS11D, MUC12, INSL3, SEMA3A, ASIC2, CNIH2, SELP, CD22, TLR9, L1CAM, KLRC2, KCNQ2, CRB1, P2RX7, KRAS, SLC46A1, PLXNA4, ADAM28,
FGF2, CD7, MME, TMPRSS9, MUSK, LEPR, HSF4, MYD88, EDNRA, NSF, DRD2, IFNA1, TACR1, ATP7B, CCKAR, SOD2, CD70, VKORC1, KREMEN2, C5AR1, SLITRK6, TREM1, GRIA2, SLC31A1, PMEPA1,
SPPL2A, TAC1, PLXNA1, AQP2, ADGRE3, TLR3, PKD2, CDH5, ESR1, SLC26A4, UPK3A, PRKN, CCR2, FCRL1, ATP2A1, LRIG3, ITGA2, RTN4R, ZHX2, THY1, DNER, TENM4, TAP1, ORAI1, APLP2,
SLCO2A1, MMP9, CD48, PLXDC1, NEO1, CLDN3, ADAM15, OXTR, AQP3, RGS9BP, TSPAN7, GPHRB, GPHRA, CREB3L4, IL1B, PLP1, ADM, EPHB4, LYZ, GLB1, RER1, LIFR, LPAR2, CD80, GLRA1,
AREG, TLR1, ITM2B, CLTRN, KCNA1, PRL, PTPRK, MBTPS1, TJP2, KCNV1, IRS1, CCR1, TRDN, CALR, TAPBP, ANO4, C1R, SLCO1B1, DYSF, CXCR1, NMBR, SLC26A3, SLN, AQP4, ITGB1,
STEAP4, TNFSF8, TRH, STEAP3, LEP, PTK7, PTPRH, CLEC1B, GOLPH3, ATP6AP2, MUC17, CLRN1, CD209, FCRL3, CHRNA1, ADAM22, SEMA6B, SLC40A1, RXFP2, MPZ, ABCA9, FOS, SLC13A1, TIMP2, DGKQ,
MOG, DSC3, CD2, KCNA4, SIGLEC7, RHCG, TMED10, EDNRB, VIPR1, LRIG2, PLA2G1B, PROCR, MARVELD2, COLQ, KCNE4, ACVR1B, HCN1, ANO5, ST6GALNAC3, FADD, PTPRC, CKLF, NRXN1, RPN1, DSG2,
MEGF10, HCN2, SEMA5A, ACE2, SST, CSPG5, PTPN6, NRG2, PTPRU, LPAR1, LTK, ZP2, TJP3, TLR7, CSN3, LILRA6, LAPTM5, MAN1B1, TNFRSF12A, NECTIN1, UNC5A, B4GALT6, OPRL1, NNT, CDC42,
ADGRB2, KLRD1, SLC13A2, CRHR1, HAS1, FRRS1, SPTB, GPR34, FLNA, CLIC1, ABCG4, TFF3, SLC34A1, PROM1, KLRC4, TRPA1, TRPM8, CEACAM6, KLRB1, FXYD2, NPC1, DMRTA1, ANKH, MRC1, DCSTAMP,
CBL, VEZT, RHBG, THBD, PDLIM7, PALS1, SYT1, RAC3, LBR, SLC25A17, MAG, RAC1, KCNB1, PTGIR, CACNA1S, DSP, FPR1, TMPRSS5, IL4, YME1L1, KIR3DL2, KCNJ12, P2RX3, SPN, SIGLEC8,
NTS, SELPLG, MGAT1, MAPK14, VANGL2, PROS2P, BTC, ANO9, RIC3, FPR2, TRPV3, SLC19A2, SCNN1G, SLC16A7, LAG3, DNM2, CCK, NTN1, SLC4A2, FZD4, SEMA6D, GRP, TRPV5, NTRK1, HCN4,
MICB, TRPV4, PRSS36, VIP, SCNN1A, CNMD, WARS1, CHST8, TM4SF1, ADGRE1, CSMD1, CD300E, PLXND1, SCAP, RXFP1, EPHB2, GCGR, CD93, CLPTM1, NUMB, CYB5A, FLRT2, MEGF11, SLC10A2, ESAM,
CRB2, CLCA1, TM9SF3, EPHA1, SLC6A2, TMBIM6, GJA4, ENPP1, NRG4, MUC2, B4GALNT1, PTPRG, HSPA4, CD86, CASR, TACR3, CAT, SLC4A4, TSPO, CXCL8, UNC5B, TYR, TGOLN2, KCNJ1, DDR1,
CREB3L2, SLC39A4, SLC1A5, EMD, RAET1G, FGF19, GRINA, TMPRSS13, ADAM11, REN, NRTN, LAPTM4A, ADRB1, ITM2C, CRYZ, UPK1A, ZP3, F2R, MMP25, CCND1, MIP, GHRL, PCSK6, PDGFB, MAVS,
PODXL, NPTXR, FCER1A, LGR4, G6PC1, NDUFA1, PTN, PLG, CARS1, PSPN, PEAR1, VAPA, ABCA6, KIRREL1, TPTE2, CLEC4A, RNF43, SLC25A3, SLC35A1, ITGAM, EREG, GLI1, HPX, LPO, ZFYVE9,
KIR2DL2, GPR61, TRPM5, ADAM23, TMEM98, ACVR2A, AOC3, ADRA2A, TMPRSS7, SSPN, DCC, NPR2, CLCA2, TPTE, LCP2, TYK2, CD84, NLGN1, ICAM3, CLDN16, ADRA1A, TAS2R1, TPSG1, NTSR1, LRRC8A,
PTEN, SLCO2B1, PIEZO2, AIG1, EMP1, NRCAM, BDNF, IL5, VAV1, SLAMF1, SLC1A3, CLEC4M, CASQ2, AQP10, MBP, IL4R, GNLY, SLC67A1, UPK2, CD8B, STAT1, CTNND1, CASP7, SLC16A3, ABCA1,
HLA-E, HMGA1, MFHAS1, DGKA, LTA, WNK1, RPA3, GPR39, STRA6, PCSK7, ABCA8, ALCAM, CHRM2, ENPP2, MST1, ENPP3, NPS, EMP3, HRH1, GLP1R, LETM1, IGF2, CSPG4, PLAUR, TM9SF1,
C1S, PLXNB3, RTN4, MSH6, RHBDL1, SLC2A10, LGI4, CSMD2, GALR3, ABCC4, GALR1, GCC2, NRG3, CD99, THUMPD1, KCNN4, PGRMC1, CNGA3, HEPH, FITM2, TFR2, LTB4R, ZP4, PXN, GRM2,
TMEM144, CLN6, HRH3, CLN5, RHBDD1, RAET1E, CPD, GNAQ, DDR2, ADGRB1, LAP3, OPALIN, ASPN, KIRREL3, CASQ1, SMAD2, STK4, SYT2, SPINT2, HGSNAT, ADAM2, EPHB3, TRAF3, PKHD1, WNT3A,
MAPK3, CTU2, FCRLA, GJB3, ANGPT1, UBL4A, CELSR1, PTPRO, FAP, PKD2L2, PLXNC1, GRPR, CREB1, SLC27A1, A4GALT, TMC8, ZP1, MCTP2, CABP7, SLC20A1, PRRT2, ADORA2A, ROBO4, ACOT7, WNT2,
TLR10, HFE, TLR5, NPC1L1, SMAD4, LMTK2, SLC5A2, GGCX, SHISA9, SGCA, HTR3B, KIR3DL1, CGN, FXYD7, PRKD3, ABCA4, GP5, LRP2, ENTPD2, SUCLG2, PSMA7, MS4A3, USH2A, ITGAL, TIMP3,
TMX3, MFRP, UNC93B1, ENTPD1, PRAF2, GNRH2, PIGM, BEST2, AQP5, SLC5A5, ACVR2B, CACNA1G, PRIMA1, ANO8, LY9, APBB1, PLPP3, PDXP, FES, TBXA2R, FITM1, COL25A1, TIE1, FZD8, PMEL,
CD1E, TMEM127, CLEC2D, SLC25A1, CKAP4, MRPS7, IGSF9, CELSR3, KCNQ3, MC3R, OGDH, SLCO1C1, STAC, CEACAM8, CSMD3, MPZL1, PTPRR, ADGRL1, OR8B8, OTOP3, OTOP2, OR10A5, OR5P2, OR8D1, OR8D2,
RNASEH2A, SIT1, BAMBI, DPP10, ICAM5, GHRH, GRIN2A, NCR1, ITGA4, FGF21, MUC3A, PNPLA6, SPPL2B, DGAT2, PRP4K, AQP7, MCOLN1, LAX1, VAMP2, BANF1, LRRC19, CADM1, NFASC, WNT1, F7,
SEMA4A, PKD2L1, TNC, SLC7A9, ASGR2, FGFRL1, GET1, ALK, EPO, TLK1, JAG2, LAYN, SLC13A3, ST6GAL1, FCAMR, STEAP2, KCNJ5, PTPN13, CDH23, ABCG1, MARVELD3, DPAGT1, ULBP1, EPB41L2, TRPV6,
IL17RA, CASP2, LY96, BCAP31, SOD1, ENTPD8, MTOR, ATP2A2, GZMB, LST1, ABCC10, CHODL, ABCC2, MARK2, MAP4K5, KCNK10, LGALS3, BMP1, PLXNB2, LRRTM4, GPRC5A, ACHE, C3AR1, MOSPD3, UCP1,
SSTR1, ADGRB3, FUT2, EFNB3, SLC2A14, LGALS7, CMTM3, IYD, SEMA4G, CHST11, TNFSF11, CD74, SIGLEC14, LAMP2, KIDINS220, SLC39A6, PEX19, IFNGR1, SYP, JAK3, TMEM204, CDH11, CDH13, SLC37A4, NETO1,
TNFRSF17, HTR1B, SPPL3, BRS3, OTOF, CTSB, LRRC32, HLA-DMA, HMGCR, CATSPER1, ABCB9, BOK, VN1R1, SELE, CALY, F2RL1, SLCO1B3, TOMM40, SYNGR2, ORAI3, CCL3, BCAM, SGCD, CD300LD, SLC29A4,
PTGDS, LAIR1, HTR2C, AKAP17A, GJC3, FIBCD1, PRRG2, SEMA3F, DRD3, APEH, BIRC5, CLEC6A, ASGR1, LGALS4, SEL1L, ERN2, SLC22A2, PPA1, RAET1L, GRM5, SSTR2, GALNT12, CHPF, SIDT1, PLPP5,
LRIT3, GZMK, GPRC5B, CHRD, SLC16A4, HMBS, UQCRFS1, MAL, VANGL1, RIGI, ST8SIA2, GCC1, LRFN4, LTB, SFTPB, CMTM2, SIRPB1, MCFD2, TIMD4, ANO10, GPR3, VDAC1, UNC5D, CRH, SLC13A4,
TSPAN33, PYY, CNGB3, SELENOK, MMP7, SERPINH1, CCR3, AMIGO1, EDN3, KCNK4, SLC7A11, VEGFC, ACKR5, DNAJC1, CD300LB, FAM168A, FLRT1, DISP1, SLC10A7, GUCA1B, KCNK18, TMC3, IL15, SLC2A2, CD6,
CTSA, CYB5R3, TLR8, KCNJ4, TRAF6, ALG10B, NLE1, ADAM19, TNFRSF25, FGF7, TRPC3, CD1D, GAPT, RABAC1, VPS35, UTRN, S1PR1, ANTXR1, B3GNT1, RHBDL2, RNF128, CDKN2A, GIPC1, EDN1, BFSP2,
INSL5, SLC37A3, TALDO1, ATRNL1, APOE, DHDH, STING1, CRYGD, SLC26A11, TNFSF12, WNT5A, GPR162, SLITRK1, ZAN, PIEZO1, TMEM132E, SLC2A13, RYR2, GUK1, IL10, FZD9, TMEM114, CNTNAP1, ADORA3, DSG4,
BMPR2, SIGLEC10, SLC35A2, MOSPD1, CWC15, TRPM7, SLC22A6, SLC22A8, CPE, CUBN, WNT2B, HBA2, RBMS2, TRPM4, STAB1, MAPK8, SLC26A8, CTSD, SCN1A, SYNJ2BP, SMAD3, SEMA5B, SYVN1, NCLN, GYG1,
SLC2A6, PVR, VCAM1, TOMM20, JTB, FKBP1A, P4HB, GHRHR, VMP1, XIAP, ORMDL3, CEACAM3, ACVRL1, CACNA1A, ILK, FZD6, SLC16A10, GDAP1, CXCR2, NTF4, SNX27, TNFRSF19, KCNH5, PLPP1, CRB3,
SLC20A2, TGFA, PATJ, CLMP, TNFRSF11B, PROS1, ACP3, SLC15A1, NEDD4, CD180, INSRR, KCNJ10, ENG, ITM2A, PNOC, UGT1A9, CLDN6, CBS, IL1A, PTGDR, MDK, PKP1, UTS2R, DIABLO, ARRB1,
SNX31, ABCA2, MCOLN3, HBA1, CD200, UCP2, ITGA3, TMEM100, SEZ6L2, KISS1R, FZD5, NIPA1, ATP8A2, CDK2, PTAFR, SYNE1, SLC28A1, UGT1A1, PLEK, PTHLH, BAK1, DHFR, ITGA5, AQP11, ATF4,
SYPL2, MMP16, RBMS1, MS4A5, ADGRL2, FZD10, AMFR, FCGR3B, BMP2, MPV17L, SLC16A8, OCA2, PTGFR, PHEX, KCNA5, HEG1, APLP1, IMMT, CMTM1, GPR139, ADCY6, ERMAP, CREB3, TNFSF4, GNRHR2,
KEL, TIMM23, APMAP, ADGRD1, ADCYAP1, CALN1, TM9SF2, CLCN2, EPGN, LAMB2, SLC19A3, NEU3, CARD17P, GJA3, NRAS, CNTNAP2, CLCN5, CASD1, FXYD5, DNTT, TRPM6, ARTN, TMEM9, CDC50CP, NPBWR2,
POFUT1, ACSL1, OMG, LY6E, CELSR2, PRSS53, PDGFRA, SPP1, SLC22A13, CYBRD1, SLC18A2, ABCD3, CNR2, CHSY3, CXCR3, KCNC4, ITGAV, IL21R, NHERF2, CCL2, SEZ6L, TLR6, PTCH2, TRAPPC10, SLC23A1,
PGLYRP1, TRPV2, GALR2, LIM2, IRF3, GAST, CDC50B, CD200R1, ARF1, SLC38A8, TMEM130, TMBIM1, TMED6, CALHM3, CALHM2, PCNX2, EVA1C, IGFL1, TMEM108, TMCC3, ABCA10, TMEM45B, SHISA6, CRYBG2, LKAAEAR1,
EMC4, OR52J3, TCHHL1, OR1A2, OR1A1, TMEM25, DOP1B, NAPSB, FAM3D, TMEM92, TLCD3B, DPY19L1, SLC18B1, TMEM44, IGFLR1, GOLGA5, LRP10, EPHA2, HRH2, GAS1, MCHR1, TREML1, VSTM1, YIF1A, SLC18A3,
CHST10, MEMO1, TNS1, GAPDH, ADCY8, OPCML, GSG1L, FLNC, SGCG, BEST4, C1QBP, DLL4, TNFRSF18, AP2M1, DKK1, AMIGO3, CHST3, BNIP3L, ST7L, MMP17, MARCHF8, KCNK2, IGSF11, MUC5B, GOLM1,
CLCA4, BCHE, CDK6, SYT11, KCNK9, BMP4, IGSF1, ACVR1, KCNK3, NINJ1, PTK2, KLRG1, P2RY2

Gene list: spanning component of membrane
The component of a membrane consisting of gene products and protein complexes that have some part that spans both leaflets of the membrane. (Gene Ontology, GO_0089717)
